Organism: Aspergillus nidulans FGSC A4
Source: Gene Ontology annotations
Aspect: cellular component
Evidence codes: IBA biological aspect of ancestor; IEA electronic annotation

Genes annotated directly (2):
- ANIA_02080: part of, IBA; IEA
- ANIA_08853: part of, IBA; IEA

GO term: translation release factor complex
A heterodimeric complex involved in the release of a nascent polypeptide chain from a ribosome.
Identifier: GO:0018444
Synonyms: eukaryotic peptide chain release factor
Parent terms: is a protein-containing complex; part of cytoplasm
